Organism: Danio rerio
Source: Alliance of Genome Resources disease annotations
Evidence codes: IEA electronic annotation

Associated genes (3):
- lta (lymphotoxin alpha (TNF superfamily, member 1)): implicated via orthology, IEA based on LTA (Hsa)
- tnfa (tumor necrosis factor a (TNF superfamily, member 2)): implicated via orthology, IEA based on LTA (Hsa), TNF (Hsa)
- tnfb (tumor necrosis factor b (TNF superfamily, member 2)): implicated via orthology, IEA based on LTA (Hsa), TNF (Hsa)

Disease: mucocutaneous leishmaniasis
A leishmaniasis that involves a chronic inflammatory process involving the nasal, pharyngeal, and laryngeal mucosa, which can lead to extensive tissue destruction, caused by protozoan parasites belonging to the genus Leishmania. The infection is characterized by granulomatous lesion which can destroy upper respiratory tract mucosa.
Identifier: DOID:9155
Synonyms: cutaneous leishmaniasis, American; Mucocutaneous Leishmaniases; mucocutaneous leishmaniasis, American; New World cutaneous leishmaniasis
Parent terms: is a cutaneous leishmaniasis; is a upper respiratory tract disease
